Organism: Drosophila melanogaster
Source: FlyBase phenotype annotations (phenotypic class, or the anatomical structure affected)

Genes whose perturbation gives this phenotype (25):
- abd-A (abdominal A): abd-A<M1> PMID:1353440
- Acsl (Acyl-CoA synthetase long-chain): Acsl<1> PMID:21385576; Acsl<8> (maternal effect) PMID:21385576; Acsl<1> (maternal effect) PMID:21385576
- alb (alberich): alb<404>
- bcd (bicoid): bcd<unspecified>
- esc (extra sexcombs): esc<unspecified> PMID:6631324
- exd (extradenticle): exd<2> (ventral) PMID:1976570
- kni (knirps): kni<IIIE48>
- Kr (Kruppel): Kr<22> PMID:3917552; Kr<9>; Kr<9> PMID:3917552; 8 more
- nanos (nanos): nanos<unspecified>; nanos<L7>
- odd (odd skipped): odd<hd1> (anterior) PMID:2120051
- osk (oskar): osk<unspecified>
- Pc (Polycomb): Pc<unspecified>
- Pcl (Polycomblike): Pcl<unspecified>
- psq (pipsqueak): psq<P4> (maternal effect) PMID:8306882; psq<HK38> (maternal effect) PMID:8306882; psq<P1> (maternal effect) PMID:8306882; 2 more
- pum (pumilio): pum<unspecified>
- put (punt): put<62> (heat sensitive) PMID:9504926; put<88> (heat sensitive) PMID:9504926; put<10460> (heat sensitive) PMID:9504926; 1 more
- rl (rolled): rl<Sem> (maternal effect) PMID:8124723
- Stat92E (Signal-transducer and activator of transcription protein at 92E): Stat92E<6349> (germline clone) PMID:16277982
- stau (staufen): stau<unspecified>
- swa (swallow): swa<unspecified>
- tor (torso): tor<11D> (heat sensitive) PMID:8384582
- tud (tudor): tud<unspecified> (maternal effect)
- upd3 (unpaired 3): upd3<UE69> PMID:16277982
- vas (vasa): vas<unspecified>
- vls (valois): vls<unspecified> (maternal effect)

Phenotype: embryonic abdominal segment 3
Any abdominal segment 3 of the embryo.
Identifier: FBbt:00000175
Parent terms: is a abdominal segment 3; is a embryonic anterior abdominal segment
